Organism: Rattus norvegicus
Source: Rat Genome Database Pathway Ontology annotations
Evidence codes: ISO sequence orthology

Genes annotated directly: ISO from SMPDB (16):
Rbks, Rpia, Pgm1, Pgd, Fbp1, Taldo1, Pgls, Aldoa, Tkt, Gpi, Rpe, Pfkl, Prps1l1, Dera, Aldoart2, G6pd

Pathway: ribose 5-phosphate isomerase deficiency pathway
A disorder due to alteration in the pentose phosphate metabolic pathway.
Identifier: PW:0001704
Parent terms: is a inborn error of carbohydrate metabolism pathway
